axonemal dynein complex assembly
Homo sapiens, Harmonizome dataset GO Biological Process Annotations 2025

The aggregation, arrangement and bonding together of a set of components to form an axonemal dynein complex, a dynein complex found in eukaryotic cilia and flagella, in which the motor domain heads interact with adjacent microtubules to generate a sliding force which is converted to a bending motion. (Gene Ontology, GO_0070286)

Link: http://amigo.geneontology.org/amigo/term/GO:0070286
Set type: biological process
Association: gene-biological process associations from curated gene annotations
Measurement: association by literature curation

Genes (38):
- CCDC39 (coiled-coil domain 39 molecular ruler complex subunit)
- CCDC40 (coiled-coil domain 40 molecular ruler complex subunit)
- CCDC63 (coiled-coil domain containing 63)
- CFAP100 (cilia and flagella associated protein 100)
- CFAP73 (cilia and flagella associated protein 73)
- CLXN (calaxin)
- DAW1 (dynein assembly factor with WD repeats 1)
- DNAAF1 (dynein axonemal assembly factor 1)
- DNAAF10 (dynein axonemal assembly factor 10)
- DNAAF11 (dynein axonemal assembly factor 11)
- DNAAF19 (dynein axonemal assembly factor 19)
- DNAAF2 (dynein axonemal assembly factor 2)
- DNAAF3 (dynein axonemal assembly factor 3)
- DNAAF4 (dynein axonemal assembly factor 4)
- DNAAF5 (dynein axonemal assembly factor 5)
- DNAAF6 (dynein axonemal assembly factor 6)
- DNAAF8 (dynein axonemal assembly factor 8)
- DNAH1 (dynein axonemal heavy chain 1)
- DNAH17 (dynein axonemal heavy chain 17)
- DNAH2 (dynein axonemal heavy chain 2)
- DNAH5 (dynein axonemal heavy chain 5)
- DNAH7 (dynein axonemal heavy chain 7)
- DNAH8 (dynein axonemal heavy chain 8)
- DNAI1 (dynein axonemal intermediate chain 1)
- DNAI2 (dynein axonemal intermediate chain 2)
- DNAI3 (dynein axonemal intermediate chain 3)
- DNAI4 (dynein axonemal intermediate chain 4)
- DNAL1 (dynein axonemal light chain 1)
- DRC1 (dynein regulatory complex subunit 1)
- DRC2 (dynein regulatory complex subunit 2)
- LRRC61 (leucine rich repeat containing 61)
- ODAD1 (outer dynein arm docking complex subunit 1)
- ODAD2 (outer dynein arm docking complex subunit 2)
- ODAD3 (outer dynein arm docking complex subunit 3)
- ODAD4 (outer dynein arm docking complex subunit 4)
- SPAG1 (sperm associated antigen 1)
- TTC12 (tetratricopeptide repeat domain 12)
- ZMYND10 (zinc finger MYND-type containing 10)
